Therapeutic Target Database, clinical trial target

Drugs by highest clinical status
Phase 1: IMGC936

Function: Cleaves and releases a number of molecules with important roles in tumorigenesis and angiogenesis, such as TEK, KDR, EPHB4, CD40, VCAM1 and CDH5. May mediate cell-cell, cell-matrix interactions and regulate the motility of cells via interactions with integrins.
EC number: EC 3.4.24.-
Synonyms: ADAM 9; Cellular disintegrin-related protein; Meltrin-gamma; Metalloprotease/disintegrin/cysteine-rich protein 9; Myeloma cell metalloproteinase
Gene: ADAM9
Target: Cellular disintegrin-related protein (ADAM9)
